GO term: regulation of circadian rhythm
Species: Bos taurus
Database: Gene Ontology annotations
Description: Any process that modulates the frequency, rate or extent of a circadian rhythm. A circadian rhythm is a biological process in an organism that recurs with a regularity of approximately 24 hours.
Identifier: GO:0042752
Parent terms: is a regulation of biological process
Regulates: regulates circadian rhythm
Child terms with annotated genes: entrainment of circadian clock (21); regulation of circadian sleep/wake cycle (7); positive regulation of circadian rhythm (6); negative regulation of circadian rhythm (6); regulation of locomotor rhythm (1)
Aspect: biological process
Evidence codes: IBA biological aspect of ancestor; IEA electronic annotation; ISS sequence or structural similarity

Genes annotated directly (8):
- PPP1CB (protein phosphatase 1 catalytic subunit beta): involved in, ISS; IBA
- BHLHE40 (basic helix-loop-helix family member e40): involved in, ISS; IEA
- ID2 (inhibitor of DNA binding 2): involved in, ISS; IEA
- FBXW7 (F-box and WD repeat domain containing 7): involved in, IBA; IEA
- ADCY1 (adenylate cyclase 1): involved in, ISS; IEA
- CSNK1D (casein kinase 1 delta): involved in, ISS; IBA
- PPP1CC (protein phosphatase 1 catalytic subunit gamma): involved in, ISS; IBA
- PPP1CA (protein phosphatase 1 catalytic subunit alpha): involved in, ISS; IBA; IEA

Genes annotated directly: involved in, IEA (26):
- BTRC (beta-transducin repeat containing E3 ubiquitin protein ligase)
- CLOCK (clock circadian regulator)
- CRY1 (cryptochrome circadian regulator 1)
- CRY2 (cryptochrome circadian regulator 2)
- DRD4 (dopamine receptor D4)
- FBXL21 (F-box and leucine rich repeat protein 21)
- FBXL3 (F-box and leucine rich repeat protein 3)
- GSK3B (glycogen synthase kinase 3 beta)
- HDAC3 (histone deacetylase 3)
- HNF4A (hepatocyte nuclear factor 4 alpha)
- HNRNPD (heterogeneous nuclear ribonucleoprotein D)
- KDM2A (lysine demethylase 2A)
- MAGEL2 (MAGE family member L2)
- MTOR (mechanistic target of rapamycin kinase)
- NOCT (nocturnin)
- PER1 (period circadian regulator 1)
- PML (PML nuclear body scaffold)
- PROX1 (prospero homeobox 1)
- RORB (RAR related orphan receptor B)
- SFPQ (splicing factor proline and glutamine rich)
- SIAH2 (siah E3 ubiquitin protein ligase 2)
- SPSB4 (splA/ryanodine receptor domain and SOCS box containing 4)
- TARDBP (TAR DNA binding protein)
- TIMELESS (timeless circadian regulator)
- TOP2A (DNA topoisomerase II alpha)
- UBE3A (ubiquitin protein ligase E3A)

Genes annotated directly: involved in, ISS (8):
CDK1, DDB1, NR1D1, PPARG, PPARGC1A, PRKCG, PSPC1, ROCK2

Further genes annotated to more specific terms (23):
ADA, ADRB1, ATOH7, BMAL1, BMAL2, CHRM1, CIPC, FXR1, GNA11, HCRTR2, KAT5, OPN5, PARP1, PDE6B, PER2, PIWIL2, PTGDS, RBM4, SIK1, SIN3A, THRAP3, TP53, USP2
